chromocenter
Sus scrofa, Gene Ontology annotations

A region in which centric, heterochromatic portions from more than one chromosomes form a compact structure.

Identifier: GO:0010369
Parent terms: is a intracellular membraneless organelle
Child terms with annotated genes: perinucleolar chromocenter (2)
Aspect: cellular component
Evidence codes: IBA biological aspect of ancestor; IEA electronic annotation

Genes annotated directly (2):
- MBD5 (methyl-CpG binding domain protein 5): is active in, IBA
- MBD6 (methyl-CpG binding domain protein 6): is active in, IBA | located in, IEA

Genes annotated directly: located in, IEA (5):
SOX30, SCMH1, CDCA8, OIP5, TRIM66

Further genes annotated to more specific terms (2):
PIWIL2, TINF2
